Organism: Homo sapiens
Source: Enrichr library PFOCR Pathways 2023
Set type: genes read from a pathway figure of a published paper
Resource: https://pfocr.wikipathways.org/

Genes (10):
- IL1B (interleukin 1 beta)
- IRF3 (interferon regulatory factor 3)
- IRF7 (interferon regulatory factor 7)
- MYD88 (MYD88 innate immune signal transduction adaptor)
- TBK1 (TANK binding kinase 1)
- TLR2 (toll like receptor 2)
- TLR3 (toll like receptor 3)
- TLR4 (toll like receptor 4)
- TLR9 (toll like receptor 9)
- TRAF3 (TNF receptor associated factor 3)

Gene set: PMC6715949 F1
Study: PMC6715949
